Organism: Homo sapiens
Source: miEAA, NPInter precursor

microRNAs (1):
hsa-mir-26a-1

microRNA set: FAM134A
